Organism: Mus musculus
Source: Gene Ontology annotations
Aspect: molecular function
Evidence codes: IBA biological aspect of ancestor; IPI physical interaction; ISO sequence orthology

Genes annotated directly (3):
- Ccr2: enables, IPI with Ccl7 PMID:8662823
- Ccr1l1: enables, IBA; ISO
- Ccr1: enables, IBA; ISO

GO term: chemokine (C-C motif) ligand 7 binding
Binding to chemokine (C-C motif) ligand 7.
Identifier: GO:0035717
Synonyms: CCL7 binding
Parent terms: is a C-C chemokine binding
